Organism: Homo sapiens
Source: Harmonizome dataset COSMIC Cell Line Gene Mutation Profiles
Set type: cell line
Association: gene-cell line associations by mutation of gene in cell line
Measurement: gene mutation by data aggregation

Genes (579):
AADAT, ABCA13, ABCA9, ABCB5, ABRA, ADAM12, ADAM2, ADAMTS19, ADCY8, ADCYAP1, ADGRA2, ADGRE1, ADGRG4, ADGRG5, AFG2B, AGBL2, AHNAK2, AKR7A2, ALKBH6, ALPG, ALPL, AMER3, AMHR2, AMPD3, ANKRD27,
ANKRD30B, ANKRD42, ANO1, ANTXR1, AP1G1, APLNR, APOD, ARAP2, ARHGAP32, ARHGEF10L, ARHGEF4, ARHGEF40, ARPC5L, ASH1L, ASPM, ASTL, ASTN2, ATAD2, ATN1, ATP10D, ATP4A, ATP6V0D2, ATXN1, ATXN3, BAHCC1,
BANK1, BCLAF1, BIRC8, BRCA2, BRD9, BRI3BP, BRINP3, BRPF3, BTN3A1, C2CD3, CA2, CA4, CACNG8, CADPS, CAMK2G, CCDC120, CCDC142, CCDC144A, CCDC148, CCDC158, CCDC39, CCL15, CCL20, CD180, CD209,
CD48, CDCP1, CDH18, CDH3, CDH7, CDKL4, CDSN, CELSR1, CEP128, CEP295, CEP78, CES5A, CGNL1, CHD4, CHIA, CHST6, CIRSR, CLCNKA, CLDN25, CMKLR1, CNGB3, COL11A2, COL15A1, COL22A1, COL24A1,
COL3A1, COL5A2, COPB1, CORIN, CORO1B, CPNE3, CPSF1, CPT1B, CPXM1, CRIM1, CRLF1, CRNN, CRYZ, CT47B1, CTAGE1, CTNNA3, CTSW, CXCL11, CYLC2, CYP2A7, CYP2J2, CYP4F12, DAAM2, DAPL1, DBX2,
DDX12P, DDX54, DHTKD1, DHX36, DLEC1, DLG2, DLG5, DLK1, DLL4, DMRTB1, DNAH8, DNM1, DOCK2, DOCK5, DPAGT1, DRC11, DRGX, DSC2, DSCAML1, DUSP6, DUSP9, DYNC1H1, DYTN, EFCAB6, EIF2AK1,
ENPP1, ERAP1, ERI1, ERMP1, ESR2, ETFBKMT, EXOC4, F13B, FAM13B, FAM193A, FANCB, FARP2, FAT2, FAT3, FBN2, FBXO17, FBXO44, FBXO5, FGD6, FGG, FKBP9, FLG, FLNB, FMO4, FOLH1B,
FOXA3, FOXD4, FRG2C, FSHR, FSTL5, FXR2, FZD4, FZD9, GAB1, GAB4, GABRB3, GALNT5, GALR1, GBA1LP, GBGT1, GCSAM, GGN, GGT1, GNAS, GNE, GOLGA8H, GOLGB1, GPATCH3, GPR153, GPRIN1,
GRB10, GRIN3B, GRIP1, GSN, GZMK, H2BC18, HAUS6, HCLS1, HELZ2, HEMGN, HEPACAM2, HERC1, HERC2, HGFAC, HK3, HKDC1, HLA-B, HMCN1, HNF1A, HP, HRNR, HYOU1, ICA1, IDUA, IFT172,
IGSF3, IL11RA, IL13RA1, ILF2, INPP4B, INSRR, INTS1, INTS10, IPO9, IQCN, ITGA1, ITGA4, ITGAX, ITGB4, ITIH6, JAG1, JUN, KCNMA1, KCNS2, KCTD13, KDM4C, KERA, KIF19, KIF21A, KIF3B,
KLHDC3, KLHDC7A, KLHL12, KRR1, KRT31, KRTAP10-4, KRTAP10-6, KRTAP21-1, KRTAP22-2, LAMA3, LAMC3, LDB2, LDHC, LGALS12, LGALS13, LPA, LPCAT4, LRFN1, LRRC4C, LRRC8B, LRRIQ3, LRRK2, LTN1, LUZP1, LYZL4,
MAP2K5, MAP2K7, MAP3K10, MAP3K11, MAP3K13, MAP3K19, MAPK1IP1L, MAPK4, MARK2, MDN1, MGA, MICAL1, MIER2, MNS1, MORC4, MPG, MR1, MROH2B, MSH5, MTIF2, MTMR12, MTMR4, MTMR6, MTOR, MUC16,
MUC17, MYBPC3, MYL3, MYO1A, MYO7A, NALCN, NBEAL2, NBPF10, NCOA6, NEB, NEK1, NELL1, NEO1, NEU3, NFAT5, NFATC2IP, NFX1, NFYC, NID2, NIPAL3, NIPSNAP3A, NLRP10, NME8, NOL8, NOP14,
NPFFR1, NPHP4, NPHS2, NPR2, NPTX2, NRXN3, NUP160, NXF1, OASL, OBSCN, OR10H4, OR10J1, OR10P1, OR1L4, OR1M1, OR2S2, OR2T3, OR2T6, OR2T8, OR4A47, OR4C6, OR51A4, OR52R1, OR5T2, OR6C3,
OR6T1, OR8J1, OSBP, OSBPL7, OTOGL, OTP, OTUD6A, P4HA3, PCDH9, PCDHA12, PCDHB10, PCDHB4, PCM1, PDE6B, PDLIM7, PDZRN4, PGAP6, PGBD2, PGBD5, PGGHG, PGM3, PHKG1, PHLDB1, PIGO, PIK3R5,
PKD2L1, PKHD1L1, PKIG, PLA2G4C, PLAG1, PLCE1, PLEKHA3, PLEKHM1, PLSCR1, PLXNB2, PNN, POGLUT3, POM121C, POU4F3, PPIC, PPP1R16B, PPP1R1B, PPP1R3F, PRAG1, PRAMEF1, PRDM10, PRICKLE1, PRKAR1B, PROX1, PRPF6,
PRR23B, PRRC1, PRRC2A, PRRC2B, PRSS35, PRSS55, PRUNE2, PSAT1, PSG2, PSG3, PSMF1, PTCH1, PTCH2, PTPRC, PTPRK, PTPRM, PURG, RALGDS, RAP1A, RAP1GAP2, RASA3, RASEF, RB1, RBBP4, RBM15B,
RBM24, RBM27, RBM34, RBM39, RCBTB1, RET, REV3L, REXO2, RHBG, RIPK4, RPA3, RPL41, RRBP1, RTEL1, RTL1, RYR1, SACK1D, SCN11A, SEC31A, SEMA3D, SEPTIN5, SERPINB13, SERPINB2, SERPINE2, SETBP1,
SETD2, SFTPA2, SFXN2, SGSH, SHANK2, SIPA1L3, SLC12A7, SLC13A5, SLC17A9, SLC22A9, SLC25A13, SLC39A12, SLC43A2, SLC44A5, SLC5A9, SLC9A6, SMAP1, SMYD3, SNRPA1, SOAT2, SPATA3, SPATA31A6, SPATA31D1, SPATA31D4, SSTR4,
ST6GAL1, STARD8, STAT3, STX8, SYCP2, TAF1, TAF5L, TAS1R2, TAS2R30, TBC1D24, TBC1D3P2, TBCB, TBCK, TBX3, TBX5, TCEAL3, TCF25, TCHH, TEKT3, TEKTL1, TENM1, TG, TGFBI, THBS4, TIAM1,
TIPE1, TLR4, TMEM11, TMEM119, TMEM92, TMIGD2, TMPRSS3, TMPRSS5, TNFAIP6, TOX2, TP53, TPH2, TPK1, TRADD, TRAF7, TRANK1, TRIM29, TRIM64C, TRPM3, TRPM6, TSNARE1, TSPAN11, TTF2, TTN, TUBA3D,
TUBA3E, TUBGCP6, TYRO3, UBASH3B, UGT2B10, UMOD, UNC5D, USF3, USH2A, VANGL2, VAX2, VCX, VNN1, VPS33B, VWA8, VWCE, WDR27, WDR89, WFIKKN2, WRN, WWOX, XDH, YY1AP1, ZBTB49, ZC3HC1,
ZDHHC11, ZEB1, ZFHX4, ZFPM2, ZFR, ZHX1, ZIC1, ZKSCAN2, ZMYM2, ZNF189, ZNF211, ZNF236, ZNF266, ZNF382, ZNF395, ZNF418, ZNF451, ZNF462, ZNF534, ZNF600, ZNF682, ZNF699, ZNF705A, ZNF705G, ZNF71,
ZSCAN2, ZSCAN30, ZSCAN5B, ZZZ3

Set: LU-134-A
A immortal human cell line cell that has the characteristics: Small cell carcinoma, classic type. See Lu-134-B. (Cell Line Ontology, CLO_0050028)
